Relations of Homo sapiens TP53TG3D in curated interaction databases, through Pathway Commons

TP53TG3D interacts with LRRK2 (IntAct) [PMID 24947832].